dilated cardiomyopathy 1GG
Xenopus laevis, Alliance of Genome Resources disease annotations

A dilated cardiomyopathy that has material basis in mutation in the SDHA gene on chromosome 5p15.33.

Identifier: DOID:0110435
Synonyms: CMD1GG
Parent terms: is a monogenic disease; is a dilated cardiomyopathy
Evidence codes: IEA electronic annotation

Associated genes (2):
- sdha.L (succinate dehydrogenase complex subunit A, flavoprotein (Fp) L homeolog): implicated via orthology, IEA based on SDHA (Hsa)
- sdha.S (succinate dehydrogenase complex subunit A, flavoprotein (Fp) S homeolog): implicated via orthology, IEA based on SDHA (Hsa)
